hsa-miR-3064-5p
Homo sapiens, DIANA-TarBase v9

Targets supported by HITS-CLIP (47):
ALDH3A2, ATP1B2, CCDC71, CHD8, CLSTN2, CNTNAP2, DLST, DST, EFCAB14, ELK1, ENSG00000267228, FGF12, FLII, FREM2, FUT9, HDHD2, HECTD4, HHIP, KARS1, KIF5C, KTN1, MAP2, NAV2, NGEF, NRXN1,
NUP85, PABPC1, PCDHGC5, PCF11, PER3, PODXL, PODXL2, PPFIA1, PRICKLE2, RALBP1, RAPGEF5, RBFOX1, RPN1, SCG3, SLC25A3, SMARCA5, TMOD2, TOX4, TRMT11, TUT4, VWF, ZNF638
